Organism: Mus musculus
Source: Enrichr library MGI Mammalian Phenotype 2017
Set type: genes associated with a phenotype

Genes (18):
Acd Barx2 CTSV Cux1 Dsg4 Egfr Foxn1 Gata3 Gtf2ird1 Hr Lbr Msx2 Orai1 Pou3f4 Prss8 Sox18 Sp6 Tmprss13

Gene list: MP:0001282 short vibrissae
